Organism: Homo sapiens
Source: Harmonizome dataset Allen Brain Atlas Adult Human Brain Tissue Gene Expression Profiles
Set type: tissue
Association: gene-tissue associations by differential expression of gene across tissues
Measurement: gene expression by microarray

High expression (66):
S100A8, KRR1, GLP2R, SEC16B, PCDHB17P, DEFA3, METTL21C, PCDHB2, RAP2A, PCDHB6, LOC100128108, PSMA3-AS1, PRB1, MYSM1, TRIM51G, ANKRD20A12P, RB1CC1, TMEM232, CSN1S1, FRMD4A, RCVRN, CDK1, ID2, GOLGA2P3Y, PCDHB8,
NCKAP1, LOC100133150, ZBBX, COL5A2, ZNF826P, TRIM51EP, IQCE, RABL2B, OXR1, NEDD9, SGCG, TTC9, MARF1, LINC00552, CBX7, TEX29, NLRP2, TCIM, VPS13D, GCC2, CAMSAP2, ASAP1-IT1, TRPC6, ARL4A, LOC90784,
LYRM7, STEAP2, DOCK3, R3HDM2, HTR1F, BAG4, HEXIM1, ANAPC1P1, CCNYL1, STK36, CLSTN1, PPP1R21, HBS1L, SYCE1, TRIM23, DPP4

Low expression (238):
CASP12, LGALS9, ITGAL, RBM42, HCK, NR0B2, CTU1, NCF1C, SLC19A1, CWC15, OASL, KCNK13, SPATA31E1, APRT, OXLD1, FGFBP1, ELOB, ZDHHC12, LGALS7, CEL, TYMP, PLD4, SASH3, ALDH16A1, PCED1A,
VPS18, TTC12, LILRB5, PTPN6, CLEC11A, ESPNL, MAP4K1, LOC401480, ACCSL, PSME1, LTC4S, TAGAP, LYL1, CACFD1, CD33, PRSS53, EIF3B, TTTY10, C1QTNF8, NPFFR1, SHPK, ADORA3, KRTAP19-7, TYSND1, TAT,
SLC16A8, KIFC1, PYCARD, POLR2J, FAABTP, PHKA2, GLYCTK, MAN2B1, ARHGAP30, IDO1, TREX2, CIMAP1B, DNAAF3, GABRR1, LIPT1, ZNF687, PKN3, VCF1, KCNJ5, SMCO3, INTS12, SH3TC1, TGFB1, HAMP, CBX8,
FKBP15, XAB2, PHF7, FCGR3B, PRMT6, GDF2, PMFBP1, PTPRCAP, MYD88, RTL3, PFDN5, BARHL2, CYGB, TMIGD2, ALOX5AP, PRSS22, MIP, ECE2, ZNF843, H3C15, NRDE2, LINC00482, CACNG5, LINC01144, NANP,
DPM3, HCAR3, PLA2G2D, TNFRSF13C, MLPH, ZNF311, GAL3ST3, RPGRIP1, NHLH2, SALL4, C19orf48P, ASMTL-AS1, NSMCE1, H2BC14, CEBPA-DT, H2BC26, RANBP3, CLEC10A, POFUT1, NFATC1, PPP2R3B, MYO1A, ZFAND6, RTP2, LOC730183,
SYCE3, ADRA2B, ZNF93, OBP2B, CEACAM4, XKRX, ACSM5, LTB4R2, ATP8B4, STEAP3, ARHGEF5, FERMT3, GLB1L, EGFLAM, GEMIN8, NTN1, RDH14, FXYD1, DCXR, ALX1, C19orf53, H2AB2, SIRAL2, JAGN1, SLC12A9,
PRR22, CYP4A11, FERD3L, GPR35, RHCE, UNCX, NAPSB, NDUFB7, TULP2, LOC284600, AMBN, ALDH3B2, APOBEC3D, RIN3, ATP1A1-AS1, ZDHHC1, MUC3B, ABI3, GJA10, NAPSA, DCD, USHBP1, SLC35G1, TRAPPC5, UCMA,
AKR1B10, H2BC10, CLEC17A, DNAH11, RAB20, SLC17A3, CDKN2A-AS1, MCHR2-AS1, IL3RA, FAM201B, LINC00926, ADAMTS7P3, RNPEP, MYADML, CBLC, LRP1, SLC52A2, LMOD2, SLC38A12, KRTAP19-4, ZNF428, ADAT3, HSD3B7, IRF2BPL, LINC02908,
C1QA, HCG9, GPHB5, C20orf204, SOWAHD, LOC401176, TZMP1, F2R, SLC13A2, GHRL, S1PR3, CRB3, CCDC71, CGAS, GPR39, HOXA11, GABRQ, H2AC25, IL18BP, KRT39, SLC1A5, GALR2, C12orf56, OR11H12, NOC4L,
SLC36A3, FGF23, LOC100130256, ITGB7, RGS18, XKR8, CUBN, FGFR4, MRPL23, TRIT1, IL17A, H2BC15, INO80B

Gene set: cingulate gyrus, parietal part, left, inferior bank of gyrus
